# neuroinflammatory response

Organism: Sus scrofa
Source: Gene Ontology annotations
Aspect: biological process
Evidence codes: IEA electronic annotation

The immediate defensive reaction by neural vertebrate tissue to infection or injury caused by chemical or physical agents.

Genes annotated directly: involved in, IEA (4):
ADCY1 VPS54 TREM2 NR3C1

Further genes annotated to more specific terms (14):
- AGER (advanced glycosylation end-product specific receptor)
- APP (amyloid beta precursor protein)
- AZU1 (azurocidin 1)
- C1QA (complement C1q A chain)
- C5AR1 (complement C5a receptor 1)
- CLU (clusterin)
- CNTF (ciliary neurotrophic factor)
- CX3CR1 (C-X3-C motif chemokine receptor 1)
- IFNG (interferon gamma)
- JAK2 (Janus kinase 2)
- PSEN1 (presenilin 1)
- TNF (tumor necrosis factor)
- TNFRSF1A (TNF receptor superfamily member 1A)
- TYROBP (transmembrane immune signaling adaptor TYROBP)

Identifier: GO:0150076
Synonyms: nerve tissue inflammatory response; nervous tissue inflammatory response; neural tissue inflammatory response
Parent terms: is a inflammatory response
Child terms with annotated genes: glial cell activation (15)
